voxtalisib
Homo sapiens, Probes & Drugs

Targets (5):
- PIK3CA (phosphatidylinositol-4,5-bisphosphate 3-kinase catalytic subunit alpha): inhibitor; biochemical pActivity 7.41
- MTOR (mechanistic target of rapamycin kinase): inhibitor; biochemical pActivity 6.8; cellular pActivity 6.8; drug target
- PIK3CB (phosphatidylinositol-4,5-bisphosphate 3-kinase catalytic subunit beta): biochemical pActivity 6.96
- PIK3CD (phosphatidylinositol-4,5-bisphosphate 3-kinase catalytic subunit delta): biochemical pActivity 7.37
- PIK3CG (phosphatidylinositol-4,5-bisphosphate 3-kinase catalytic subunit gamma): inhibitor; biochemical pActivity 8.05
